Organism: Caenorhabditis elegans
Source: Gene Ontology annotations
Aspect: biological process
Further genes annotated only to more specific terms: 340
Evidence codes: IEA electronic annotation; IMP mutant phenotype; NAS non-traceable author statement

Genes annotated directly (10):
- skr-10 (Skp1-related protein): involved in, IMP PMID:11864567
- slx-1 (Structure-specific endonuclease subunit SLX1 homolog): involved in, IMP PMID:23874210
- zag-1 (Zinc finger E-box-binding homeobox protein zag-1): involved in, IMP (occurs in touch receptor neuron) PMID:30291162
- rmh-2 (RecQ-mediated genome instability protein 1): involved in, IMP PMID:27011106
- pat-3 (Integrin beta pat-3): involved in, IEA
- zmp-2 (Matrix metalloproteinase-B): involved in, IMP PMID:20600277
- svh-1 (Serine protease svh-1): involved in, IMP PMID:25464847
- col-10 (Cuticle collagen 10): involved in, NAS PMID:9875852
- rmh-1 (RecQ-mediated genome instability protein 1 homolog): involved in, IMP PMID:27011106
- mus-81 (Crossover junction endonuclease MUS81): involved in, IMP PMID:23874210

GO term: larval development
The process whose specific outcome is the progression of the larva over time, from its formation to the mature structure. The larva is the early, immature form of an that at birth or hatching is fundamentally unlike its parent and must metamorphose before assuming the adult characters.
Identifier: GO:0002164
Parent terms: is a multicellular organism development; is a post-embryonic development; is a animal gross anatomical part developmental process
Child terms with annotated genes: nematode larval development (340); larval somatic muscle development (1)
